Organism: Mus musculus
Source: Mouse Genome Informatics, Mammalian Phenotype annotations of single-gene genotypes

Genes whose perturbation gives this phenotype (1):
- Tubg1 (tubulin, gamma 1): Tubg1<tm2.1Ics>/Tubg1<+> PMID:31086189

Phenotype: decreased premotor cortex size
decrease in the size of the premotor cortex
Identifier: MP:0020570
Synonyms: decreased secondary motor cortex size; reduced secondary motor cortex size; small premotor cortex
Parent terms: is a abnormal premotor cortex size
